# trace-amine receptor activity

Organism: Rattus norvegicus
Source: Gene Ontology annotations
Aspect: molecular function
Evidence codes: IBA biological aspect of ancestor; IDA direct assay; IEA electronic annotation; ISO sequence orthology; ISS sequence or structural similarity

Combining with a trace amine to initiate a change in cell activity. Trace amines are biogenic amines that are synthesized from aromatic amino acids and are substrates for monoamine oxidase, and are therefore detectable only at trace levels in mammals.

Genes annotated directly (10):
- Taar1 (trace-amine-associated receptor 1): enables, IEA; ISS; IBA; ISO
- Taar3 (trace amine-associated receptor 3): enables, IEA; ISS; IBA; ISO
- Taar4 (trace amine-associated receptor 4): enables, IDA PMID:11459929; IDA PMID:15718104; IEA; IBA
- Taar5 (trace amine-associated receptor 5): enables, IDA PMID:22545963; IEA; ISS; IBA; 1 more
- Taar6 (trace amine-associated receptor 6): enables, IEA; ISS; IBA; ISO
- Taar7b (trace amine-associated receptor 7b): enables, IDA PMID:22545963; IEA; IBA
- Taar7d (trace-amine-associated receptor 7d): enables, IDA PMID:22545963; IEA; IBA
- Taar7h (trace amine-associated receptor 7h): enables, IDA PMID:22545963; IEA; IBA
- Taar8c (trace amine-associated receptor 8C): enables, IDA PMID:22545963; IEA; IBA; ISO
- Taar9 (trace amine-associated receptor 9): enables, IDA PMID:22545963; IEA; ISS; IBA; 1 more

Genes annotated directly: enables, IEA; IBA (7):
Taar2 Taar7c Taar8a Taar7a Taar7g Taar8b Taar7e

Identifier: GO:0001594
Parent terms: is a G protein-coupled amine receptor activity
Child terms with annotated genes: trimethylamine receptor activity (1)
